Organism: Mus musculus
Source: Gene Ontology annotations
Aspect: biological process
Evidence codes: IDA direct assay; IMP mutant phenotype; ISO sequence orthology

Genes annotated directly (5):
- Batf (basic leucine zipper transcription factor, ATF-like): involved in, IMP PMID:20421391; IMP PMID:21572431
- Entpd7 (ectonucleoside triphosphate diphosphohydrolase 7): involved in, IMP PMID:23241884
- Nfkbiz (nuclear factor of kappa light polypeptide gene enhancer in B cells inhibitor, zeta): involved in, IMP PMID:20383124
- Rora (RAR-related orphan receptor alpha): involved in, IMP PMID:18164222
- Rorc (RAR-related orphan receptor gamma): acts upstream of or within, IDA PMID:18792410 | involved in, IMP PMID:20383124; IMP PMID:16990136; IMP PMID:18164222; IDA PMID:31776512; 1 more

Further genes annotated to more specific terms (8):
- Il6 (interleukin 6)
- Il6ra (interleukin 6 receptor, alpha)
- Irf4 (interferon regulatory factor 4)
- Ly9 (lymphocyte antigen 9)
- Otud5 (OTU domain containing 5)
- Slamf6 (SLAM family member 6)
- Stat3 (signal transducer and activator of transcription 3)
- Tgfb1 (transforming growth factor, beta 1)

GO term: T-helper 17 cell differentiation
The process in which a relatively unspecialized T cell acquires the specialized features of a T-helper 17 (Th17) cell. A Th17 cell is a CD4-positive, alpha-beta T cell with the phenotype RORgamma-t-positive that produces IL-17.
Identifier: GO:0072539
Parent terms: is a alpha-beta T cell activation involved in immune response; is a T cell differentiation involved in immune response; is a T-helper cell differentiation; part of T-helper 17 type immune response
Child terms with annotated genes: T-helper 17 cell lineage commitment (9)
